Phenotype: increased bone mineral density of presacral vertebrae
Species: Mus musculus
Database: Mouse Genome Informatics, Mammalian Phenotype annotations of single-gene genotypes
Description: elevation in the quantitative measurement value of mineral content of bone in any of the bony segments of the spine located anterior to the sacrum
Identifier: MP:0021189
Synonyms: increased BMD of presacral vertebrae; increased presacral vertebrae bone mineral density
Parent terms: is a abnormal presacral vertebrae morphology; is a increased bone mineral density of vertebrae
Child terms with annotated genes: increased bone mineral density of lumbar vertebrae (5)

Genes whose perturbation gives this phenotype (1):
- Spp1 (secreted phosphoprotein 1): Spp1<tm1Rit>/Spp1<tm1Rit> PMID:16939396

Further genes annotated to more specific terms (4):
- Rab33b (RAB33B, member RAS oncogene family)
- Pyy (peptide YY)
- Tm4sf19 (transmembrane 4 L six family member 19)
- Sost (sclerostin)
